nucleus (part 2 of 3)
Rattus norvegicus, Gene Ontology annotations

A membrane-bounded organelle of eukaryotic cells in which chromosomes are housed and replicated. In most cells, the nucleus contains all of the cell's chromosomes except the organellar chromosomes, and is the site of RNA synthesis and processing. In some species, or in specialized cell types, RNA metabolism or DNA replication may be absent.

Identifier: GO:0005634
Synonyms: cell nucleus
Parent terms: is a intracellular membrane-bounded organelle
Child terms with annotated genes: nuclear envelope (496); nuclear microtubule (1); nuclear lumen (5071); nuclear inclusion body (13); germ cell nucleus (53); megasporocyte nucleus (1); pronucleus (30); nuclear protein-containing complex (2198)
Aspect: cellular component
Further genes annotated only to more specific terms: 3083
Evidence codes: EXP inferred from experiment; IBA biological aspect of ancestor; IC inferred by curator; IDA direct assay; IEA electronic annotation; IMP mutant phenotype; ISO sequence orthology; ISS sequence or structural similarity; NAS non-traceable author statement; TAS traceable author statement

Genes annotated directly, continued:
- Ube2b: located in, EXP PMID:15946855; IEA; ISO
- Ube2i: is active in, IBA | located in, EXP PMID:9013644; IEA; ISO
- Ufd1: located in, EXP PMID:10811609; IEA
- Uhmk1: is active in, IBA | located in, IDA PMID:9287318; IEA; ISO
- Usp15: is active in, IBA | located in, IDA PMID:10880343; IEA; ISO
- Usp2: located in, EXP PMID:12107281; IEA; ISO
- Uvssa: is active in, ISS; ISO
- Vcp: is active in, IBA | located in, EXP PMID:10811609; IEA; ISO
- Wasl (WASP like actin nucleation promoting factor): located in, EXP PMID:14676198; ISS; IEA; ISO
- Wdr83: located in, EXP PMID:16407229; IEA; ISO
- Wee1: is active in, ISS; IBA; IEA; ISO | located in, IEA; ISS
- Wls (Wnt ligand secretion mediator): located in, IDA PMID:24333843
- Wwtr1: is active in, ISO | located in, IDA PMID:19010321; IEA; ISO
- Xab2: located in, EXP PMID:12801913; ISS; IEA; ISO
- Xbp1: is active in, IBA; ISO | located in, IDA PMID:28667101; ISS; IEA; ISO
- Xpa: located in, IDA PMID:20539233; IEA; ISO
- Xpc: is active in, IBA; ISO | located in, IDA PMID:20539233; IEA; ISO
- Ythdc1: is active in, ISO | located in, EXP PMID:10973987; ISS; IEA; ISO
- Zbtb38: is active in, IBA | located in, IDA PMID:15713629; IEA; ISO
- Zbtb7a: is active in, IBA | located in, EXP PMID:10477728; IEA; ISO
- Zc3h14: is active in, IBA; ISO | located in, ISS; ISO
- Zc3hav1 (zinc finger CCCH-type containing, antiviral 1): located in, EXP PMID:15358138; IEA; ISO
- Zfp143: is active in, IBA; ISO | located in, ISS; IEA
- Zfp212: is active in, IBA; IEA; ISO
- Zfp292: is active in, IBA | located in, IDA PMID:8370519; IEA
- Zfp354c: is active in, IBA | located in, EXP PMID:11278774; ISS; IEA; ISO
- Zfp36: located in, EXP PMID:12054509; ISS; IEA; ISO
- Zfp418: is active in, IDA PMID:33249983; ISS; IBA; ISO | located in, IEA
- Zfp422: is active in, IBA | located in, IDA PMID:14706453; IEA
- Zfp804a: is active in, IBA | located in, IDA (part of cerebral cortex neuron) PMID:27837918; IEA; ISO
- Zhx1 (zinc fingers and homeoboxes 1): is active in, IBA; ISO | located in, IDA PMID:12062805; IEA; ISO
- Zhx3: is active in, IDA PMID:17056598; IBA; ISO | located in, ISS; IEA; ISO
- Zmat3: located in, EXP PMID:12196512; EXP PMID:9250682; IEA; ISO

Genes annotated directly: located in, ISS; IEA (37):
Kctd10, Mns1, Ddx59, Clic4, Eloc, Dusp11, Cgrrf1, Rhob, Slc25a16, Yju2b, Ubr4, Appbp2, Kctd5, Rae1, Klhl7, Spc25, Cfap36, Smug1, Hlx, Psmc4, Trappc2b, Socs1, Arpc1a, Ppp2cb, Snx20,
Dna2, Elob, Ubqln1, Kif22, Spmap2, Cmas, Dck, Da2-19, Zfp622, Thap4, Gyg1, Nob1

Genes annotated directly: located in, IEA (864):
1700009N14Rikl, 2010315B03Rikl, 4930522L14Rikl, A630001G21Rikl, AABR07001519.1, AABR07001923.1, AABR07028748.1, AABR07034438.1, AABR07034767.1, AABR07035218.1, AABR07043897.1, AABR07046707.1, AABR07048397.1, AABR07054614.1, AABR07064719.2, AABR07068351.1, AABR07071101.1, Abt1, AC110981.1, Afmid, Akt3, Anapc11, Anapc13, Ankhd1, Anks1b,
Apba1, Arid2, Arl2bp, Ascl4, Ascl5, Aspscr1, Asxl3, Atosa, Atox1, B9d2, Bacc1, Batf2, Bbs4, Bbx, Bicral, Bivm, Blcap, Bms1, Bmyc, Bop1, Brcc3dc, Brf1, Brms1l, Btaf1, Btn3a2,
Btnl4, Btnl7, Btnl8, C5h1orf174, C8h11orf52, Camk1, Camkk1, Capn10, Capn7, Cav2, Ccdc106, Ccdc89, Cchcr1, Ccnj, Ccnk, Cdc26, Cdca5l1, Cdx1, Celf6, Cenpi, Cenpl, Cenpm, Cenpn, Cenpo, Cenpt,
Cenpwl1, Cep162, Cep164, Cers3, Cers4, Cers5, Cers6, Chaf1a, Chp1l1, Chrac1, Clasrp, Cmya5, Cnot1, Cnot10, Cnot11, Cnot2, Cnot3, Cnot4, Cops7b, Coxfa4l3, Cplx2, Cpsf2, Cpsf4, Cpsf4l, Cpsf4l2,
Crxos1, Csdc2, Cse1l, Cstf2t, Cstf3, Ctag2, Ctag2l1, Ctag2l2, Cts7l1, Cuedc2, Cul2, Dach2, Dbx1, Dbx2, Dcaf7, Dcp1b, Ddx19a, Ddx19b, Ddx20, Ddx41l1, Ddx47, Dera, Dhx32, Dmrtc2, Dnaja1,
Dnajc1, Dnajc17l1, Dpf1, Dqx1, Dusp2, Dusp23, Dusp8, Dynlt3, Eaf1, Eefsec, Eif3el1, Eif3k, Elf2, Elk4, Ell2, Ell2l1, Elobl7, Elobl9, Elocl1, Eme1, Eme2, Enoph1, ENSRNOG00000063412, ENSRNOG00000064241, ENSRNOG00000066746,
ENSRNOG00000066763, ENSRNOG00000066836, ENSRNOG00000066935, ENSRNOG00000068353, ENSRNOG00000068380, ENSRNOG00000069519, ENSRNOG00000069815, Eny2, Ep400, Epb41, Epc2, Epc2l1, Epn1, Eps15l1, Ercc3, Ercc4l1, Ermap, Errfi1, Esf1, Espl1, Etv1, Eya4, Faap24, Fam32a, Fancc,
Fancf, Fancg, Fbp2, Fbxl4, Fezf2, Fhl5, Fn3krp, Foxd1, Foxd4, Foxj3, Foxl3, Foxr2, Frk, Fsd1, Ftsj3, Fundc2, Fusl1, Fyb1, Gapdhl10, Gapdhl2, Gapdhl3, Gapdhl6, Gemin6, Gen1, Gli4,
Gmnc, Gnai1, Gnl3l, Grk2, Grk5, Gstt2, Gvin1, Gvinp1, H2al3, Harbi1, Hcfc1r1, Hck, Hdac1l, Hdlbp, Helz, Hemgn, Hes7, Hip1, Hira, Hjurp, Hmgb3l1, Hmgn1l1, Hmgxb3, Hmgxb4, Hnf4g,
Hnrnpa0, Hnrnpd, Hnrnpll, Hoxa4, Hoxb4, Hoxb8, Hoxc12, Hoxc4, Hoxc6, Hoxd12, Hoxd3, Hoxd4, Hr, Ifih1, Ift172, Ikzf5l1, Il16, Ino80c, Ino80e, Insm2, Ipo11, Ipo13, Ipo8, Irak1bp1, Irf2,
Irx2, Isoc2b, Itgb3bp, Kazn, Kctd13, Kdm2a, Kdm3b, Kiaa1755, Kif2c, Kif4a, Klf8, Krcc1, Lbx2, Lcorl, Ldc1, Lgals7, Lin9, Linc00176, LOC100363016, LOC100363472, LOC100365839, LOC100909998, LOC100910341, LOC100911093, LOC100912037,
LOC100912568, LOC102549131, LOC102553760, LOC102555217, LOC102555644, LOC102556096, LOC103690914, LOC103692755, LOC103694537, LOC108348229, LOC108348302, LOC108350623, LOC108352348, LOC120093136, LOC120093784, LOC120094815, LOC120094816, LOC120094818, LOC120095010, LOC120095168, LOC120096209, LOC120097475, LOC120098145, LOC120098617, LOC120099250,
LOC120099279, LOC120100604, LOC120100761, LOC120101714, LOC120102456, LOC120102971, LOC120103497, LOC120103584, LOC120103588, LOC130046242, LOC134478814, LOC134478816, LOC134478825, LOC134478907, LOC134478973, LOC134479414, LOC134479421, LOC134479427, LOC134479587, LOC134480434, LOC134480626, LOC134480627, LOC134480667, LOC134480898, LOC134481589,
LOC134482080, LOC134482125, LOC134482328, LOC134482331, LOC134482335, LOC134482343, LOC134482344, LOC134482347, LOC134482351, LOC134482354, LOC134482356, LOC134482358, LOC134482362, LOC134482363, LOC134482366, LOC134482473, LOC134482479, LOC134482480, LOC134482481, LOC134482484, LOC134482485, LOC134482488, LOC134482489, LOC134482563, LOC134482856,
LOC134483039, LOC134483081, LOC134483923, LOC134484033, LOC134484035, LOC134484273, LOC134484926, LOC134484927, LOC134484934, LOC134484937, LOC134485873, LOC134486049, LOC134486345, LOC148001820, LOC148004472, LOC641544, Lpp, Lsm10, Lsm5l1, Lsm6, Lsm6l1, Luc7l-ps3, Luc7l2, Ly6h, Mafk,
Magi3, Mapk8ip1, Mast1, Mbd3l1, Mbd3l3, Mbnl3, Mbtd1, Mbtps2, Mcrip1l1, Med12l, Med13l, Mettl27, Mex3a, Mex3b, Mex3c, Mgmt, Mideas, Mif4gd, Mindy3, Mir100hgl, Mllt1, Mllt11, Mmp2, Mnat1, Mob2,
Morc4, Morf4l2, Mpg, Mphosph10, Mrgbp, Mri1, Mrps34, Mrtfb, Msl3l2, Msx2, Mtap, Muc1, Mvb12a, Naa11, Nap1l5, Narf, Ncapd2, Ncoa1, Ndc80, Nemf, Neurod6, Nfatc2ip, Nfic, Nfkbib, Nfxl1,
Nhp2, Nip7, Nkx3-2, Nmral1, Noc3l, Nol10, Nol11, Nol7, Notch3, Notch4, Npepps, Nploc4, Nr2c2ap, Nrbf2, Nrbf2l1, Nrf1, Nudcd1, Nuf2, Nup160, Nup205, Nup43, Nusap1, Nutf2l1, Nxf2, Nxf5,
Oas3, Obox1, Obox2l1, Obox6l, Ogfod1, Ogfr, Ola1, Orc1, Orc6, Otp, Pak5, Pax1, Pbsn, Pcgf6l1, Pdcd5l1, Pdpk1, Pfn3, Phf11a, Phf20, Phf3, Phlpp2, Pik3c2b, Pkn3, Plagl1, Plagl2,
Plcd4, Plscr2, Pmf1, Pnck, Pole2, Pole3, Pole4, Polr1f, Polr2sl1, Polr3k, Pop1, Pot1b, Pou2af1, Pou3f4, Pou5f2, Pou6f2, Ppp1r16a, Ppp1r7, Ppp1r9b, Ppp4r3c, Ppp4r3cl1, Ppp4r3cl2, Ppp4r3cl3, Ppwd1, Prm3,
Prop1, Prpf38b, Prr13, Prrc2a, Prune1, Psmb11, Psmc1, Psmd11, Ptpn20, Pus3, Pygo2, Rad51b, Rad54b, Rad54l, Raf1, Rag2, Ralbp1l1, Ralbp1l3, Ralgapa2, Ranbp17, Ranbp3l, Rangap1, Rapgef1, Rasl2-9, Raver1,
Rbak, Rbks, Rbm25, Rbm28, Rbm31y, Rbm39, Rbm42, Rbmxl1b, Rbmy1j, Rcbtb1, Rcor3, Rex2l2, Rfx8, RGD1564748, Rgs20, Rhoxf10, Rhoxf11, Rhoxf12, Rhoxf2b, Rhoxf3, Rhoxf4g, Rhoxf7, Ripply2, Ripply3, Rmi1,
Rmi2, Rnaseh2a, Rnaseh2b, Rnasek, Rnf11, Rnf11l2, Rnf146, Rnf17, Rngtt, Rpa3l1, Rpap1, Rpl23al2, Rpl23al4, Rpl23al8, Rpp25l, Rpp30, Rps19l3, Rps19l4, Rrp1, Rrp12, Rrs1, Rsbn1l, Sae1, Sap130, Scaf1,
Scaper, Scml4, Sdcbp, Sebox, Sec14l2, Secisbp2, Serpinb10, Serpinb6b, Sertad4, Sesn2, Sesn3, Setl1, Sf1, Sfswap, Sgk2, Sgo1, Sh2b1, Sh3bgr, Sh3bgrl, Sh3bgrl2, Sh3bp4, Shprh, Siva1, Slbpl, Slc7a6os,
Slirp, Slx1b, Slx4, Smarcc2, Smc4, Smg5l1, Snapc2, Snapc3, Snapc4, Snapc5, Snrnp27, Snrpa, Snrpd3l1, Snrpn, Sntg1, Snu13l1, Sox21, Sp2, Sp4, Spag7, Speg, Spo11, Srek1, Srrm1, Srrt,
Srsf5, Srsf7, Srsf9, Sry3A, Sry3B1, Sry3C, Ssh3, Ssu72, Ssx2ip, Stau2, Stk39, Stk40, Stpg1, Sugp1, Sugp2, Sugt1, Supt6h, Surf6, Taf11l1, Taf1d, Taf8l1, Taf9b, Tal2, Tatdn1, Tbc1d1,
Tbx19, Tbx4, Tceal8, Tcerg1, Tcf23, Tcf24, Tcirg1, Tead2, Tead3, Tep1, Tex54, Tfap2d, Tfdp2, Tfip11, Tgif2, Thoc2l, Tipinl1, Tk1, Tnfaip1, Tnip1, Tnks, Tnpo1, Top1mt, Tpp2, Trex2,
Trim47, Trim63, Triml1, Trir, Trmt5, Trpc2, Tsen2, Tshz1, Tspy26, Tspyl1, Tspyl4, Tsr1, Ttf2, Ttn, Txnl1, Txnl4b, Uba2, Uba52l1, Ubash3a, Ubash3b, Uhmk1l1, Unc45a, Uncx, Upf3a, Uprt,
Usp43, Uty, Vps36, Vps37a, Wac, Wdhd1, Wdr13, Wwp1, Xndc1n, Xpo6, Xpot, Yae1, Yae1l1, Zbtb12, Zbtb2, Zbtb24, Zbtb25, Zbtb26, Zbtb34, Zbtb37, Zbtb39, Zbtb41, Zbtb44, Zbtb45, Zbtb6,
Zc3h15, Zc3h18, Zc3h7a, Zc3h7b, Zcchc7, Zfand2a, Zfp1007l1, Zfp108, Zfp11, Zfp112, Zfp113, Zfp119bl, Zfp120, Zfp120l4, Zfp136, Zfp14, Zfp157, Zfp180, Zfp184, Zfp202, Zfp217, Zfp236, Zfp239l1, Zfp248, Zfp267,
Zfp276, Zfp28, Zfp280c, Zfp280d, Zfp3, Zfp300, Zfp329, Zfp330, Zfp358, Zfp382, Zfp385a, Zfp385c, Zfp386, Zfp40, Zfp407, Zfp410, Zfp414, Zfp420, Zfp446, Zfp455l1, Zfp458, Zfp473, Zfp483, Zfp51, Zfp512,
Zfp51l1, Zfp52, Zfp526, Zfp532, Zfp54, Zfp551, Zfp563, Zfp579, Zfp58, Zfp592, Zfp593, Zfp597, Zfp61, Zfp619, Zfp619l1, Zfp62, Zfp622l1, Zfp629, Zfp638, Zfp644, Zfp658l1, Zfp68, Zfp691, Zfp707, Zfp707l1,
Zfp708, Zfp709, Zfp709l1, Zfp715, Zfp729b, Zfp746, Zfp748, Zfp773-ps1, Zfp780b, Zfp808l1, Zfp808l3, Zfp821, Zfp827, Zfp846, Zfp865, Zfp873, Zfp873l2, Zfp874b, Zfp93, Zfp94, Zfp943, Zfp949, Zfp94l1, Zfp950l1, Zfp950l11,
Zfp950l13, Zfp950l14, Zfp950l15, Zfp950l17, Zfp950l2, Zfp950l4, Zfp950l6, Zfp951, Zfp958, Zfr, Zfr2, Zfx, Zfy1, Zmat1, Zmat4, Zmat5, Znf235, Znf354b, Znf431l1, Znf431l13, Znf431l2, Znf431l4, Znf57l, Znf709l, Znf773,
Znf780b, Znf81, Znf846, Znf865, Znfx1, Zranb2, Zrsr2, Zscan18, Zscan26, Zscan4f, Zxda, Zxdb, Zxdc, Zzz3

Genes annotated directly: located in, IEA; ISO (1282):
Aatf, Acacb, Acad11, Acd, Acot13, Actl6a, Actr5, Actr6, Actr8, Adad2, Adap1, Adar, Aebp2, Aff1, Aff2, Aff3, Aff4, Afg2a, Agfg1, Agl, Ago1, Agtpbp1, Ahctf1, Ahnak, Aifm2,
Aimp2, Aipl1, Akap13, Akap8l, Akirin1, Alkbh2, Alkbh4, Alkbh8, Alox5, Anapc1, Anapc16, Anapc4, Anapc7, Ankk1, Ankrd11, Ankrd17, Ankrd37, Ankrd6, Anxa7, Apaf1, App, Appl1, Areg, Arfgef1, Arhgap11a,
Arhgap19, Arid1a, Arid1b, Arid3a, Arid4a, Arih2, Ark2c, Ark2n, Armc8, Arrb2, Asb10, Asb7, Ascc2, Ascl3, Asf1b, Ash1l, Ash2l, Aspm, Asxl1, Asxl2, Ate1, Atf1, Atf7, Atf7ip, Atm,
Atoh7, Atrx, Atxn7, Atxn7l3, Bag3, Banp, Baz1a, Baz1b, Baz2a, Bcas2, Bcas3, Bcl11a, Bcl11b, Bcl6, Bcl6b, Bcl9, Bcl9l, Bclaf1, Bclaf3, Bcor, Becn1, Bend2, Bend6, Bicra, Birc3,
Bmi1, Bptf, Brd4, Brd8, Brpf3, Brsk1, Brwd1, Btbd7, Btbd8, Btk, Btrc, Bud23, C1d, C1h11orf98, C1h19orf33, C3h9orf78, Cad, Calcoco1, Calr, Camk1d, Camta2, Capn2, Carnmt1, Casp2, Casp9,
Cbfa2t2, Cbfb, Cbll1, Cbx1, Cbx2, Cbx3, Cbx4, Cbx5, Cbx6, Cbx8, Ccdc62, Cd2bp2, Cdc40, Cdc45, Cdca5, Cdk2ap1, Cdk2ap2, Cdk8, Cdkl5, Cdkn1a, Cdkn1c, Cdkn2aip, Cdkn2c, Cdyl2, Cecr2,
Celf4, Cenpa, Cenpc, Cenpe, Cenpk, Cenpx, Cep57, Cfap299, Cfap68, Champ1, Chd1, Chd2, Chd9, Chmp5, Chtop, Chuk, Ciao2b, Ciapin1, Cidea, Cinp, Cipc, Cited1, Cldn19, Clk2, Clspn,
Cmip, Cnot7, Cnot8, Coprs, Cops5, Cops6, Cops7a, Cops8, Cotl1, Cpne1, Cpne2, Cpne3, Cpsf3, Cpsf6, Cradd, Creb3, Creb5, Crebzf, Crem, Csrnp1, Csrnp3, Cstb, Cstf2, Ctc1, Ctdp1,
Ctnna1, Ctnna2, Ctnnd1, Ctr9, Cts7, Cutc, Cux2, Cwc25, Cwf19l1, Cxxc1, Dazap1, Dazl, Dbf4, Dbr1, Dcaf1, Dcaf12, Dcaf6, Dcp1a, Dcp2, Dcun1d2, Ddias, Ddn, Ddx23, Ddx24, Ddx28,
Ddx39b, Ddx41, Ddx5, Ddx54, Ddx6, Dffb, Dgcr8, Dhrs2, Dhx15, Dhx16, Dhx35, Dhx38, Dhx8, Dhx9, Dis3, Dlx2, Dmap1, Dmc1, Dmp1, Dmwd, Dnaja3, Dnajb11, Dnajb5, Dnajc21, Dnajc7,
Dnmt3b, Donson, Dot1l, Dpf2, Dr1, Drg1, Dsg1, Dtnbp1, Dtx3l, Dusp10, Dusp21, Dusp26, Dusp3, Dvl2, Dzip1, E2f2, E2f3, E2f4, E2f5, E2f6, E2f7, E2f8, Ecpas, Eed, Eef1akmt2,
Efcab6, Eftud2, Egfr, Ehmt1, Eid1, Eid2, Eif2s1, Eif3e, Eif4enif1, Elf5, Ell, Elp4, Eml3, Emsy, Epc1, Epm2aip1, Epn3, Erbb4, Erbin, Ercc2, Ercc4, Ercc5, Ercc6l2, Erf, Erg,
Ergic2, Esco1, Esco2, Ess2, Etv4, Evc2, Ewsr1, Exosc1, Exosc10, Exosc2, Exosc3, Exosc4, Exosc6, Exosc8, Exosc9, Eya3, Faap100, Faap20, Fam193b, Fam47e, Fanca, Fancm, Fat1, Fbh1, Fbp1,
Fbxl17, Fbxl3, Fbxl5, Fbxo22, Fbxo5, Fer, Fermt2, Fgfr2, Fhl3, Fhod1, Fip1l1, Fiz1, Fkbp3, Fkbp4, Fkbp6, Flna, Flt4, Flywch1, Foxb1, Foxc1, Foxe1, Foxf2, Foxh1, Foxl2, Foxr1,
Foxs1, Frat1, Fst, Fstl3, Ftsj1, Fubp3, Fzr1, G3bp1, Gabpb1, Gata3, Gata5, Gatad1, Gatad2a, Gatad2b, Gcat, Gcdh, Gem, Gfi1, Gh1, Gins1, Gins2, Gins3, Gle1, Glis1, Glis3,
Glmp, Glrx2, Gnb1l, Gpatch3, Gpbp1, Gpkow, Gpn1, Gps1, Gps2, Grap2, Grhl2, Gsc2, Gtf2a1, Gtf2a1l, Gtf2a2, Gtf2e1, Gtf2e2, Gtf2f1, Gtf2f2, Gtf2h1, Gtf2h4, Gtf2h5, Gtf2ird1, Gtf2ird2, Gtf3c4,
Gtf3c5, Gtf3c6, H2bc12, H2bc12l1, H2bc14, H2bc18, H2bc21, H2bc27, H2bc3, H2bc8, H2bc9, H3f3l1, Hapstr1, Hapstr2, Hat1, Haus3, Hax1, Hcls1, Hdac11, Hdac2, Hdac4, Hdac9, Heca, Helb, Hells,
Hemk2, Herc2, Hexd, Hexim2, Hhex, Hic2, Hinfp, Hipk2, Hltf, Hmbox1, Hmgb3, Hmgb4, Hmgn1, Hnrnpa1, Hnrnpa3, Hnrnpab, Hnrnpdl, Hnrnph3, Hormad2, Hoxa7, Hoxc8, Hoxd13, Hpf1, Hpse, Hsf2,
Hspa12a, Htatsf1, Htra2, Hus1, Ice2, Ier3, Ifi35, Ift74, Igf2r, Igfn1, Ikzf1, Ikzf2, Ikzf3, Ikzf4, Ikzf5, Impdh1, Inava, Inca1, Ing1, Ing2, Ing5, Inip, Inka2, Ino80, Inpp5k,
Ins2, Ipo5, Ipo7, Ipo9, Iqgap1, Irf5, Irf7, Irf8, Isg20, Itch, Itgb1bp1, Itgb3, Itk, Ivns1abp, Jade1, Jak1, Jarid2, Jmjd1c, Jmjd7, Kat14, Kat2a, Kctd15, Kctd19, Kdm1b, Kdm3a,
Kdm5a, Kdm5c, Kdm6a, Kdm6b, Kdr, Khdc4, Kif14, Kin, Klf13, Klf15, Klhdc10, Kmt2a, Kmt2b, Kmt2c, Kmt2d, Kmt2e, Lacc1, Lancl2, Lbh, Ldb1, Leo1, Lgals12, Lhx3, Lig3, Lmcd1,
Lmo2, LOC100911361, LOC120096281, LOC120098305, LOC134483117, LOC134483124, LOC134483125, LOC134483147, LOC134483148, LOC134483149, LOC134483161, LOC134483171, LOC134483182, LOC134483184, LOC134483213, LOC134483217, LOC134483230, LOC134483254, LOC134483256, LOC134483257, LOC134483481, LOC134483489, LOC134483490, LOC134483577, LOC134483586,
LOC134483598, LOC134483601, Lonp2, Lpxn, Lrr1, Lrrc10, Lrrc41, Lrwd1, Lsm11, Lsm2, Lsm3, Lsm4, Lsm5, Lsm7, Lsm8, Luc7l1, Luc7l3, Mab21l1, Mab21l2, Maco1, Macrod2, Macroh2a2, Mad2l1, Mad2l1bp, Mael,
Magohb, Malt1, Maml1, Maml2, Maml3, Map1s, Map3k20, Mapkbp1, Mat2b, Mau2, Maz, Mbd2, Mbd3, Mbip, Mcm10, Mcm5, Mcm7, Mcrs1, Mdm2, Mecom, Med1, Med10, Med11, Med12, Med13,
Med14, Med15, Med16, Med17, Med18, Med19, Med20, Med21, Med22, Med23, Med24, Med25, Med26, Med27, Med28, Med30, Med31, Med4, Med6, Med7, Med8, Med9, Meig1, Meiosin, Meis1,
Meis3, Mesp2, Mettl1, Mettl13, Mettl16, Mettl21c, Mettl5, Mex3d, Mical3, Mier1, Mier2, Mier3, Mipol1, Mis12, Mis18bp1, Mkks, Mkrn2, Mlkl, Mllt10, Mllt3, Mmp14, Mms19, Mms22l, Mn1, Mnda,
Morc2, Mov10, Mrpl19, Msantd4, Msc, Msh3, Msh6, Msl3, Msx1, Mta2, Mta3, Mtf2, Mtmr2, Mtrex, Myb, Mybl1, Mybl2, Mycbp2, Myo6, Mypn, Mysm1, Myt1, Naa10, Naa12, Naa15,
Naa20, Naa30, Naa50, Nampt, Nap1l2, Nav2, Ncapd3, Ncoa5, Ncoa6, Ncor1, Ncor2, Ndrg1, Ndufaf3, Nedd9, Neil1, Nek1, Nek6, Nek9, Neurog2, Nf2, Nfe2l1, Nfib, Nfkb2, Nfkbid, Nfrkb,
Nfu1, Nfya, Nfyb, Ngdn, Nherf2, Nipbl, Nkrf, Nkx1-2, Nkx3-1, Nlrc5, Noc2l, Nop2, Nosip, Nostrin, Npas2, Npas3, Npm2, Nr2e1, Nradd, Nrde2, Nrip2, Nt5c, Nuak1, Nubp2, Nudc,
Nudt12, Nuggc, Numa1, Nup153, Nup98, Nxf3, Nxf7, Nxt1, Obscn, Ooep, Orc2, Orc5, Oser1, Otud4, Otud7b, Ovol2, Pa2g4, Paf1, Pan2, Pan3, Papolb, Parp10, Parp2, Parp3, Parp4,
Parpbp, Pask, Patz1, Pax2, Pax5, Paxip1, Paxx, Pbrm1, Pbx1, Pbx2, Pbx3, Pcgf2, Pcgf3, Pcgf5, Pcif1, Pdcd11, Pdzd7, Pes1, Pfdn4, Phc3, Phf1, Phf21a, Phox2b, Pias1, Pias4,
Pibf1, Pidd1, Pik3c2a, Pik3cb, Pik3r5, Pim1, Pin1, Pink1, Pip4k2b, Pkd1, Pkdrej, Pkhd1, Pltp, Pml, Pms2, Pnma5, Pnn, Pogz, Pola2, Pold3, Pold4, Pole, Poli, Poln, Polr1c,
Polr2a, Polr2b, Polr2c, Polr2d, Polr2h, Polr2i, Polr2j, Polr2l, Polr2m, Polr3a, Polr3b, Polr3d, Polr3e, Polr3f, Polr3gl, Polr3h, Pot1, Pou2af3, Pou2f1, Pou2f2, Pou3f2, Pou6f1, Ppie, Ppil1, Ppil2,
Ppm1d, Ppm1g, Ppp1r13b, Ppp1r13l, Ppp1r16b, Ppp2r5c, Ppp4r3a, Ppp4r3b, Pqbp1, Prc1, Prdm11, Prdm13, Prdm16, Prdm5, Prdx6, Prkcd, Prkcg, Prkd2, Prm1, Prmt6, Prox1, Prpf3, Prpf31, Prpf38a, Prpf4,
Prpf8, Psen1, Psmc3, Psmc6, Psme3, Psme3ip1, Ptges2, Ptk2b, Ptk6, Ptpa, Ptpn14, Ptpn18, Pwp1, Pwwp2b, Pygo1, Racgap1, Rad1, Rad18, Rad21l1, Rad23a, Rad51, Rad51c, Rad51d, Rad54l2, Rad9a,
Rad9b, Rai14, Ramac, Ranbp3, Ranbp9, Rap1gds1, Rapgef5, Rars1, Raver2, Rb1cc1, Rbbp5, Rbfox1, Rbfox3, Rbl1, Rbl2, Rbm12, Rbm14, Rbm17, Rbm4, Rbmx, Rbmxl2, Rbpj, Rcc1, Rcc2, Rchy1,
Rcor1, Rcor2, Rd3, Recql4, Rerg, Rev1, Rfwd3, Rfx3, Rfx5, Rgs10, Rgs13, Rgs17, Riox2, Rnf126, Rnf14, Rnf151, Rnf220, Rnf38, Rnf6, Rnpc3, Rnps1, Rora, Rpa1, Rpa3, Rpe65,
Rpl15, Rpl23al1, Rpl23al6, Rpl23al7, Rpl23al9, Rprd1a, Rprd1b, Rps6ka4, Rps6ka5, Rragc, Rrm2b, Rrp1b, Rsf1, Rspo1, Rtf1, Rtkn2, Ruvbl2, Rybp, S100a11, S100a16, Saal1, Sacs, Samd11, Sap30, Satb1,
Sbds, Scand1, Scmh1, Scml2, Scrn1, Scrt2, Scx, Sdr16c5, Selenbp1, Sem1, Sephs1, Sertad2, Sesn1, Setbp1, Setd1a, Setd1b, Setd2, Setd4, Setd5, Setx, Sf3a1, Sf3a2, Sf3a3, Sf3b1, Sf3b2,
Sf3b5, Sf3b6, Sgta, Siah2, Sin3b, Sipa1, Six2, Six3, Six4, Skic2, Skic3, Skp2, Slbp, Slc30a9, Slf1, Slf2, Smad9, Smarca2, Smarcc1, Smarce1, Smc2, Smg5, Smg6, Smg7, Smim45,
Smurf2, Smyd1, Smyd3, Snai3, Snf8, Snrnp25, Snrnp35, Snrnp40, Snrnp70, Snrpa1, Snrpb2, Snrpc, Snrpd1, Snrpd2, Snrpd3, Snrpe, Snrpepl2, Snrpf, Snrpg, Snrpgl1, Snurf, Snw1, Socs7, Sox1, Sox12,
Sox15, Sp140, Spata4, Spc24, Spmip6, Sptbn1, Srpk2, Srrm2, Srsf2, Sry, Sry3b2, Stc1, Stk36, Stk38, Stk4, Stpg4, Stradb, Strip1, Suds3, Sun1, Supt16h, Supt3h, Supt5h, Supt7l, Suz12,
Svil, Swap70, Syce3, Sycp2l, Tada1, Tada3, Taf1, Taf11, Taf13, Taf15, Taf2, Taf3, Taf4, Taf4b, Taf5l1, Taf6l, Taf7l, Taf8, Taf9, Tafa2, Tagln3, Tal1, Tardbp, Tars3, Tasor,
Tax1bp3, Tbl1x, Tbl1xr1, Tbpl1, Tbx1, Tc2n, Tceal1, Tcf19, Tcf4, Tcf7, Tcf7l1, Tcf7l2, Tctn3, Tdg, Tead4, Telo2, Ten1, Tenm4, Tent4a, Terf1, Terf2, Tert, Tesc, Tet2, Tfam,
Tfap2b, Tfcp2, Tgif1, Thap12, Thoc1, Thoc2, Thoc5, Thoc7, Tia1, Tial1, Ticrr, Tigar, Tjp2, Tjp3, Tle5, Tlk1, Tlk2, Tmem115, Tnfaip3, Tnik, Top1, Topbp1, Topors, Tor1a, Tox,
Tp53bp1, Tp73, Tpx2, Tra2a, Tradd, Traf4, Traf7, Trappc12, Trex1, Trim21, Trim25, Trim27, Trim33, Trim41, Trim6, Trim68, Trim7, Trim8, Trip6, Trpm6, Trps1, Tsn, Tssk6, Tubb5, Tubd1,
Tulp3, Txk, Txnl4a, U2af1l4, U2af2, Ubap2, Ubap2l, Ube2o, Ube3a, Ube4b, Ubiad1, Ubp1, Ubqln2, Ubqln4, Ubr2, Ubtfl1, Uckl1, Uhrf2, Upf1, Upf3b, Urgcp, Uri1, Usf1, Usp3, Usp31,
Usp37, Usp45, Usp49, Usp50, Usp8, Utf1, Utp18, Virma, Vps25, Vrk2, Vxn, Wapl, Wars1, Was, Wbp11, Wdfy1, Wdr11, Wdr12, Wdr20, Wdr33, Wdr37, Wdr48, Wdr62, Wdr74, Wdr82,
Wdtc1, Wee2, Wiz, Wtap, Wwox, Wwp2, Xpo5, Xpo7, Xrcc3, Xrcc5, Xrcc6, Ybey, Yeats4, Yju2, Yju2l1, Ythdf2, Ywhab, Ywhag, Ywhaq, Yy1, Yy2, Zbed4, Zbtb1, Zbtb14, Zbtb17,
Zbtb20, Zbtb32, Zbtb33, Zbtb35, Zbtb49, Zc3h10, Zc3h8, Zc3hc1, Zcchc8, Zdhhc20, Zeb2, Zfhx3, Zfhx4, Zfp1, Zfp105, Zfp12, Zfp148, Zfp207, Zfp219, Zfp281, Zfp318, Zfp326, Zfp346, Zfp36l2, Zfp397,
Zfp42, Zfp462, Zfp516, Zfp521, Zfp536, Zfp541, Zfp568, Zfp618, Zfp637, Zfp64, Zfp687, Zfp697, Zfp704, Zfp706, Zfp786, Zfp84, Zfp92, Zfta, Zic1, Zic2, Zic3, Zic4, Zmat2, Zmiz1, Zmiz2,
Zmym3, Zmynd11, Znf8, Znhit1, Zranb3, Zscan21, Zyx

Genes annotated directly: is active in, IBA | located in, IEA (570):
Zfp394, Zscan20, Mnd1, Tcea1, Zfp433l, Smndc1, LOC120101823, Nkx1-1, Znf768, Psmb6l1, Psmb8, Batf3, Sox14, LOC102546572, Ubcl1, Hes3, Zfp771, Erfl, Hmgn2l3, Foxn1, Sgk1, Ssbp3, Csrp2, LOC120093100, Hmgb4l7,
Tceanc, Stag2, Noto, Cpsf1, Hmgb4l4, Barx2, Pogk, Zfp939, Zfp575, Nfil3, Msgn1, Znf431l14, Zfp954, Zfp266, Mef2b, Zfp583, Zfp37, Hoxd11, Gsc, Zfp534l1, Tarbp2, Sox3, Zfp948, Evx2, Hoxb13,
Zfp933, Onecut2, Zfp715-ps1, Irx6, Zfp879, Maff, Egr4, Shox2, Obox2, Zfp775, Egr3, Zfp566, Zfp647, Foxb2, Six6, Kdm7a, Zfp213, Zfp870, Zkscan1, Smptb, Mkx, Tfec, Zbtb10, LOC103690904, Mycl,
Thrsp, Cic, G2e3, Zfp956, Hoxb3, Rev3l, Zfp431l10, Irak1, Sry3, Psmb9, Hmx3, Zfp239, Rps3l1, Celf5, Rbm6, Prrx2, Etv2, Hes2, Chaf1b, Zfp507, Zfp334, Zfp709l2, Phf10, Zfp502, Gpbp1l1,
Lgals9, Zbtb47, Ebf2, Znf660, Stag1, Nab1, Hoxc10, Igf2bp3, Ubtfl2, Klf3, Zkscan8, Zfp599, Foxn2, Tigd4, Atf7ip2, Nkx2-4, Ventx, Rsl1, LOC102557137, Mzf1, Gmeb2, Zfp39, Fgf1, Zfp788, Zfp950l12,
Jpt2l1, Zfp729, Zfp74, Zfp353, Zim1, Klf12, Sirt5, Zfp612, Nkx2-3, Rfc3, Zfp81, Hmgb4l1, Zfp560, Rhoxf9, Zik1, Zfp772, Usp25, Zfp683, Pax9, LOC120099272, Lin54, Zfp658, LOC108349258, Ripply1, Hoxc11,
Phf8l, Zfp853, Kmt5al1, Tigd5, Zfp719, Sp8, LOC120095871, AABR07053402.1, Zfp449, Ahnak2, Zfat, Bub1b, Zfp503, En2, Lmx1a, Zfp494, Ubc, Gsx1, Hmgb1l5, Zfp717, Ubxn2b, Zfp46, Tescl, Zfp385d, Ovol3,
Cdca2, Hmgn2l2, Mycs, Chml, Zfp146, Ddx31, Dmtf1, Jazf1, Hmgb1l3, Olig3, Padi6, Cdkl2, Nkx6-3, Klf14, Mis18a, Hoxc5, Zfp791, Ccnb2, Fignl2, Olig1, Tspyl5, Zfp534l2, Rhoxf9l1, ENSRNOG00000062927, Zfp605,
Ppp2r5d, Hmgb1l2, Arid5b, Zfp317, Ing3, Zkscan4, Nr1h5, Smarcd2, Foxd3, Otx1, Zfp819, ENSRNOG00000065526, Zfp77, Ets2, Gtf3a, Cxxc5, Zbtb43, Isx, Jrkl, Fam50b, Mxd4, Neurog1, LOC120099267, Nkx2-6, Zfp53,
Hmx2, Khsrp, LOC134484061, LOC108350839, Bhlha9, Plag1, Zfp26, Hes5, Hmgb4l2, Zfp663, H2bc4, Ubxn7, Etv3, Zfp763, Rps27a, Morc2b, ENSRNOG00000069013, Irx1, RGD1559747, Psmb10, Ebf4, Zfp59, Zfp617, H1f6, Eif1ad,
Zfpl, Dlx6, Khdrbs2, Tada2b, Tlx1, Hoxd8, Etv6, Setd7, Hmgb4l6, LOC100911055, LOC108348215, Hoxb9, Mapk12, Sltm, Nsmce4a, Nkx2-8, Klf17, L3mbtl4, Zscan30, Ppp1cb, Atxn1l, Zfp426, Ccnb3, Safb2, Irx4,
Hmg20b, Ptbp3, Nsun2, Zfp82, Ccng1, Fezf1, Sumo3, Zfp867, Spopl, Tle2, Arid3b, Zfp287, Ccnjl, Hoxb1, Zkscan7, Banf2, Zfp18, Ppial4g, Itpkb, Zfp641, Hsbp1, Ppil4, Zfp7, Zfp13, Lbx1,
ENSRNOG00000069512, Zfp133, Tox2, Tob1, Parp12, Hist3h2ba, Zfp950l16, Zfp945, Zfp431l5, Myrfl, Rhoxf5, Zfp398, LOC103693502, Zfp1007l2, Esrrg, Camta1, Hist1h2bg, Ubb, Nhlh1, Rita1l1, Sp9, Sp5, Irx5, Ak6, Zfp790l2,
Trip13, Hmgb4l5, LOC120099255, LOC134480797, Zbtb3, Zfp111, Zscan22, Nudt16l2, Zfp667, Ippk, Nlrp1b, Zkscan2, Zfp280b, Rbms1, Hoxc9, Lyl1, Dmrta1, LOC108352140, Prpf39, Hmgb4l8, Dnmt3c, Zfp169, Znf624l, Foxd2, LOC134478826,
Hipk3, Zscan25, Hmx1, Klf11, Hoxa11, Hoxd10, Tcea2, Phf11, Zfp35, Myf6, Znf454, H2az2l1, Nfx1, Mxd3, Bub1, Zbtb48, Zfp790, Cphx1, Hes6, Zfp654, ENSRNOG00000063631, Tigd2, Tef, Sall3, Zfp282,
Setl2, Rfc5, Zfp758, Zfp524, Zfp878, Dpf3, Zfp251, 2610008E11Rikl, Zfp770, Zfp964, Adnp, Zfp696, Dmrtb1, Rhoxf8, Xrn2, Zfp347, Zfp494l1, Trmt6, Foxq1, ENSRNOG00000070301, Kdm4c, Zfp286a, H3f3al3, Sub1, LOC100361636,
Bhlhe41, Mapk10, Neurod4, Zfp648, Irf6, Kdm4b, Psmb3l2, Sall2, Dbp, Zfp866, Ranbp6, Zbtb8b, Evx1, Zkscan5, Senp6, Zfp324, Api5, Hmgb4l9, Klf16, Zfp120l2, Pole4l1, Tigd3, Zfp472, Drgx, Dusp5,
Zfp712, Nap1l6, Adnp2l1, Phf11b, Zfp160, Tceanc2, Ptmal3, Zfp2, Pop7, Pprc1, Dclre1a, Zscan5b, Zbtb8a, Dclre1b, Bhlhe23, Zfp384, Rexo1, Vgll3, Zscan12, Tp53rkb, Zfp260, Foxi1, Zfp653, Nr2c2, Zfp950l5,
Zfp764, Ccno, Lhx5, Prox2, LOC317165, Mtus1, Flii, Hoxb2, Rlf, Cacybp, Zfp189, Zfp672, Nfilz, Gpbp1l2, Rpain, LOC134479624, Hsfy2, Creb3l4, Znf431l5, Zfp869, Elf4, Barx1, Chd6, Cxxc5l1, Zfp868,
Hivep2, Neil2, Zbtb22, LOC134483981, Zfp799, Foxi2, Figla, Tox3, Mga, Onecut3, Zfp950l8, Zfp418l1, Mutyh, Nhlh2, Hoxa3, ENSRNOG00000063241, Zfp316, LOC103690393, Rex2l1, Pax4, Zfp945l1, Stag3, Cdk20, Mynn, H2bl1,
Zfp120l1, LOC100363428, Zfp275, Hmgb1l1, Zfp41, Zfp455, Fancl, Otud7a, Zfp623, Zfp101, Zfp955a, Mllt6, Uba52, Cdx4, Lhx4, Ncoa7, Zfp362, H3f3bl2, Zfp955b, Tgif2lx2, Zfp352, Tle7, Zfp710, Zfp808l2, LOC134478941,
Zfp27, Pnrc1, Etv3l, Zscan2, Ss18, LOC134485624, LOC120099313, Cdkl1, LOC134484169, Tfap2e, Zfp142, Pbx4, Dmtf1l2, Zfp182, Spic, Cabin1, Ino80d, Nr4a3, Foxn3, Apex2l1, LOC102547287, Rfc2, Obox2l2, Ccnc, Alx3,
Cenpb, Tbx10, Zfp787, Polm, Nfe2l3, Znf48, Cenpq, Arid4b, Zfp444, Rfc4, Zfp952, LOC103694587, Parn, Pdik1l, Zbtb46, Hoxb7, Zbtb9, Lhx8, Lhx9, Zfp141

Genes annotated directly: is active in, IBA | located in, IEA; ISO (757):
Abitram, Abraxas2, Adprs, Agap2, Ago2, Ago4, Ahrr, Aicda, Aire, Airim, Ajuba, Ak9, Alkbh1, Alkbh6, Alpk3, Alx4, Alyref, Ammecr1, Ankrd2, Ankrd23, Anp32e, Apbb2, Apex2, Arid5a, Arrb1,
Asf1a, Atad2, Atad2b, Atad5, Atf3, Atf6b, Atoh1, Atoh8, Axin2, Bach1, Bach2, Bag1, Barhl1, Barhl2, Baz2b, Bcl2l12, Bcorl1, Bhlhe22, Birc2, Birc7, Blm, Bmal2, Bmp2k, Bnc1, Bnc2,
Bola2, Bola2l2, Brd1, Brd7, Brd9, Brip1, Brpf1, Bsx, Btbd18, Calb1, Camk4, Cand2, Ccar2, Ccna2, Ccnb1, Ccndbp1, Ccne2, Ccnh, Ccnt2, Cdc25b, Cdc6, Cdc7, Cdca7l, Cdin1, Cdk12,
Cdk14, Cdk19, Cdk6, Cdkn2d, Cdt1, Cebpd, Cebpe, Cebpz, Celf1, Celf3, Cenpf, Cenph, Cenpu, Cenpv, Cerkl, Cggbp1, Chct1, Chd1l, Chd3, Chd4, Chd7, Chfr, Chtf18, Ciart, Cirsr,
Cited4, Ciz1, Clk1, Clk4, Clp1, Cmpk1, Cmtr2, Cnot12, Cnot6l, Coq7, Cpeb3, Cpeb4, Crabp2, Cramp1, Creb3l3, Crtc3, Crx, Csnk2a2, Csrnp2, Csrp1, Ctcfl1, Ctnnbip1, Dach1, Dclk3, Dclre1c,
Dcun1d1, Dcun1d4, Ddb2, Ddx17, Ddx42, Deaf1, Dek, Depdc1, Dido1, Dlx3, Dlx4, Dlx5, Dmrt1, Dmrt2, Dmrt3, Dmrta2, Dnd1, Dnmt3l, Dntt, Dppa2, Drap1, Drosha, Dtl, Dusp16, Dux4,
Dyrk1b, Dyrk2, E4f1, Eapp, Ebf1, Ebf3, Ecd, Ect2, Edf1, Egln1, Ehf, Elac1, Elf1, Emx1, Emx2, En1, Eomes, Epm2a, Esx1, Etv5, Exo1, Exo5, Eya1, Eya2, Ezh1,
Fam120b, Fam50a, Fam53b, Fan1, Fancd2, Fblim1, Fbxl21, Fbxo38, Fbxw11, Fen1, Ferd3l, Fev, Fgf12, Fgf14, Fibp, Fli1, Fmn1, Foxa1, Foxa3, Foxf1, Foxj2, Foxk1, Foxm1, Foxn4, Foxo4,
Foxo6, Foxp4, Fsbp, Fubp1, Fus, Gabpb2, Gadd45a, Gadd45b, Gadd45g, Gata1, Gata2, Gata6, Gbx1, Gbx2, Gcfc2, Gchfr, Gcm1, Gcm2, Gemin2, Gfi1b, Glis2, Gmnn, Gon4l, Grhl1, Grhl3,
Gsx2, Gtf2i, Gtf3c1, Gtf3c2, Gtf3c3, Gzf1, H1f1, H1f10, H1f2, H2ab2, H2ac1, H2ac10, H2ac12, H2ac18, H2ac20, H2ac21, H2ac23, H2ac25, H2ac4, H2aj, H2ax, H2az1, H2az2, H2az2l2, H2az2l3,
H2bc6, H2bcl1, H2bcl2, H3c13, H3c15, H3f3a, H3f3b, H4f3, Haspin, Hbp1, Helt, Hey1, Hey2, Heyl, Hic1, Hif3a, Hils1, Hipk4, Hirip3, Hist1h2ac, Hist1h2af, Hist1h2ah, Hist1h2ai, hist1h2ail2, Hist1h2al1,
Hist1h2an, Hist1h2bo, Hist1h2bq, Hist2h2aa2, Hivep1, Hivep3, Hmg20a, Hmgn2, Hmgn3, Hnrnpl, Hnrnpu, Hnrnpul1, Hnrnpul2, Homez, Hoxa1, Hoxa10, Hoxa13, Hoxa2, Hoxa5, Hoxa9, Hoxc13, Hoxd1, Hoxd9, Hsf1, Hsf3,
Hsf4, Hsf5, Id1, Id3, Id4, Ifrd1, Igf2bp1, Igf2bp2, Ilrun, Incenp, Ing4, Inka1, Insm1, Ip6k1, Ip6k3, Irak3, Irf2bp1, Irf2bp2, Irf4, Irf9, Irx3, Isl2, Jdp2, Jpt1, Jrk,
Kat6b, Kcnip3, Kdm4a, Kdm4d, Kdm5b, Kdm5d, Kif18a, Kif20b, Kif23, Klf1, Klf2, Klf5, Klf6, Klf7, Klhl31, Kmt5a, Kmt5b, Kmt5c, Knl1, Kpna2, Kpna2l1, Kpna3, Kpna4, Kpna7, L3mbtl1,
L3mbtl2, Larp6, Las1l, Lats2, Ldb2, Lhx2, Lhx6, Lig1, Limk1, Lmx1b, LOC100910554, LOC120093070, LOC120093163, LOC120097727, Maea, Maf, Mafg, Magee1, Magel2, Mamstr, Mapk7, Mapkapk2, Mapkapk3, Mapkapk5, Mastl,
Matr3, Matr3-ps2, Mbd4, Mbd5, Mbd6, Mcm2, Mcm3, Mcm3ap, Mcm4, Mdfic, Mdn1, Mecp2, Meioc, Meis2, Meox1, Mesp1, Mettl22, Mettl3, Mixl1, Mlf1, Mlxip, Mnt, Mok, Morc3, Mplkip
